Relations of Homo sapiens DR1 in MSigDB transcription factor motif sets, through Pathway Commons

DR1 has its expression controlled by ELK1; ETS1; GABPB1; TFDP1.